Structure: descending neuron of the posterior brain DNp18
Species: Drosophila melanogaster
Database: Alliance of Genome Resources curated wild-type expression
Description: Descending neuron belonging to the DNp group, having a cell body on the posterior surface of the brain, dorsal to the superior posterior slope (Matsuo et al., 2016; Namiki et al., 2018). The primary neurite extends anterioventrally and forms several branches at the medial side of the inferior posterior slope (Matsuo et al., 2016). The dorsal branch projects anterodorsally to form postsynaptic terminals in the epaulette and superior posterior slope (Matsuo et al., 2016). The anteriolateral and medial branches form postsynaptic terminals in the ipsilateral antennal mechanosensory and motor center zones B and E, respectively (Matsuo et al., 2016). The ventral branch extends posteroventrally to exit the brain, descending on the ipsilateral side of the cervical connective (Matsuo et al., 2016; Namiki et al., 2018). In the VNC, it fasciculates with the median tract of the dorsal cervical fascicle and innervates the neck and wing neuropils, intermediate tectulum, abdominal neuromere, and T2 and T3 leg neuropils (Namiki et al., 2018). It remains mainly ipsilateral, but some fibers may cross the midline in the VNC (Namiki et al., 2018). There is one of these cells per hemisphere (Namiki et al., 2018). It is cholinergic (Cheong et al., 2024).
Identifier: FBbt:00047651
Synonyms: AMMC-Di3; antennal mechanosensory and motor center AMMC Di3 neuron; DNp18; DNxn033
Parent terms: is a supraesophageal ganglion neuron; is a descending neuron of the posterior brain; is a adult cholinergic neuron; part of adult central nervous system

Genes expressed here (1):
- Rcd-1r (Rcd-1 related): (adult stage, in situ reporter) PMID:26762251
